Phenotype: Myelomeningocele
Species: Homo sapiens
Database: Human Phenotype Ontology gene annotations
Description: Protrusion of the meninges and portions of the spinal cord through a defect of the vertebral column.
Identifier: HP:0002475
Synonyms: Meningomyelocele; Spina bifida cystica
Parent terms: is a Open neural tube defect

Genes with this phenotype in their diseases (27):
- FUZ (fuzzy planar cell polarity protein): neural tube defects, susceptibility to (OMIM:182940)
- KCNQ1OT1 (KCNQ1 opposite strand/antisense transcript 1): Isolated hemihyperplasia (ORPHA:2128, occasional)
- SNRPB (small nuclear ribonucleoprotein polypeptides B and B1): Cerebrocostomandibular syndrome (ORPHA:1393, occasional)
- FREM2 (FRAS1 related extracellular matrix 2): Fraser syndrome (ORPHA:2052, occasional)
- TBXT (T-box transcription factor T): neural tube defects, susceptibility to (OMIM:182940)
- VANGL1 (VANGL planar cell polarity protein 1): neural tube defects, susceptibility to (OMIM:182940); familial caudal dysgenesis (OMIM:600145, 1/4)
- FRAS1 (Fraser extracellular matrix complex subunit 1): Fraser syndrome (ORPHA:2052, occasional); Fraser syndrome 1 (OMIM:219000)
- DRG1 (developmentally regulated GTP binding protein 1): Tan-Almurshedi syndrome (OMIM:620641, 1/4)
- DACT1 (dishevelled binding antagonist of beta catenin 1): Craniorachischisis (ORPHA:63260, very frequent)
- MSX2 (msh homeobox 2): Enlarged parietal foramina (ORPHA:60015, very rare)
- ZIC3 (Zic family zinc finger 3): heterotaxy, visceral, 1, X-linked (OMIM:306955, 2/13)
- IGF2 (insulin like growth factor 2): Isolated hemihyperplasia (ORPHA:2128, occasional)
- ALX4 (ALX homeobox 4): Enlarged parietal foramina (ORPHA:60015, very rare)
- H19 (H19 imprinted maternally expressed transcript): Isolated hemihyperplasia (ORPHA:2128, occasional)
- PIK3CA (phosphatidylinositol-4,5-bisphosphate 3-kinase catalytic subunit alpha): CLOVES syndrome (ORPHA:140944, occasional)
- VANGL2 (VANGL planar cell polarity protein 2): neural tube defects, susceptibility to (OMIM:182940)
- SIN3A (SIN3 transcription regulator family member A): 15q24 microdeletion syndrome (ORPHA:94065, very rare)
- ARPC4 (actin related protein 2/3 complex subunit 4): developmental delay, language impairment, and ocular abnormalities (OMIM:620141, 1/7)
- HES7 (hes family bHLH transcription factor 7): spondylocostal dysostosis 4, autosomal recessive (OMIM:613686, 1/1)
- FLNA (filamin A): Otopalatodigital syndrome type 2 (ORPHA:90652, occasional)
- PORCN (porcupine O-acyltransferase): focal dermal hypoplasia (OMIM:305600)
- BMPER (BMP binding endothelial regulator): Diaphanospondylodysostosis (ORPHA:66637, very frequent)
- NSD1 (nuclear receptor binding SET domain protein 1): Sotos syndrome (OMIM:117550, 1/1)
- GRIP1 (glutamate receptor interacting protein 1): Fraser syndrome (ORPHA:2052, occasional)
- GLI3 (GLI family zinc finger 3): Isolated tibial hemimelia (ORPHA:93322, very rare)
- OFD1 (OFD1 centriole and centriolar satellite protein): orofaciodigital syndrome I (OMIM:311200, occasional)
- PAX3 (paired box 3): Waardenburg syndrome type 1 (OMIM:193500, occasional)
